Acquired pectus carinatum
Homo sapiens, DisGeNET, all sources

UMLS: C0240765
Class: Acquired Abnormality

Score below 0.1, mostly text-mined (6):
- ACOX1 (acyl-CoA oxidase 1)
- AVP (arginine vasopressin)
- ELAVL2 (ELAV like RNA binding protein 2)
- SCP2 (sterol carrier protein 2)
- AKR1A1 (aldo-keto reductase family 1 member A1)
- MIR15A (microRNA 15a)
